Disease: Monoamine oxidase A and monoamine oxidase B deficiency
Species: Homo sapiens
Database: Orphanet rare diseases and associated genes
Identifier: ORPHA:727719
Parent terms: is a Disorder of neurotransmitter metabolism and transport; is a Neurometabolic disease; is a Rare syndromic intellectual disability without multiple congenital anomalies/dysmorphic syndrome

Associated genes (2):
- MAOA (monoamine oxidase A): role in the phenotype, PMID:23414621
- MAOB (monoamine oxidase B): role in the phenotype, PMID:23414621
